Organism: Homo sapiens
Source: Harmonizome dataset TISSUES Text-mining Tissue Protein Expression Evidence Scores
Set type: tissue
Association: protein-tissue associations from automated text-mining of biomedical literature
Measurement: association by text-mining

Genes (181):
GLCE, MT1X, CORIN, UBE2Q2, MT1E, SLC43A1, ALKBH3, AR, SLC39A7, OR51E2, DYNLL1, IFNA13, HS3ST1, KLK3, NDST2, SLC45A3, ECE1, OAZ2, XRCC3, RPL19, MT1H, MT1F, ASIC1, GPRC6A, ZFP42,
ANKH, SLC25A1, STRA6, SULF2, SLC39A14, FOLH1, CD164, CXCL16, AMACR, STEAP1, COX8A, COPS2, EXT2, EEF1A2, OAZ1, MMP11, SULF1, CNBP, ADAM10, ACO2, KRT5, NDST1, KRT8, CYP27B1, MT1A,
CDKN2C, CDH1, ADAM15, MMP9, ASAH1, INPPL1, MMP7, AGR2, RAD52, MMP10, GAS1, MAVS, ITGA1, MME, MMP2, CASP9, AQP9, DHH, WFDC2, ACTA2, WDR20, SAT1, S100P, SLC30A1, EXT1,
CDC25B, KRT18, MAPKAPK2, CXCR6, PPIF, MRE11, NCOR1, CCNE1, HDAC6, CCL25, PTEN, MMP14, BNIP3, PRDX1, CCNB1, APOD, FGF9, VIPR1, PHB1, CD44, MMP13, RARB, FASN, CASP6, EEF1A1P6,
TMPRSS2, PRSS3, XRCC1, JAG2, EPHB3, GLI2, EPHA4, FOXL2, SCN3A, FBL, PLK1, NME1-NME2, HDAC9, NOTCH2NLA, AKT1, NOTCH2, RIGI, YY1, ODC1, H3-7, EWSR1, DNMT3A, H3-3A, H3-3B, EEF1A1,
MMP3, PNMA2, AMD1, CHGA, NR0B1, HSD17B6, CYP1B1, ITGB2, FUS, MGP, PRDX5, ADAM17, FST, CD46, CDC25C, MNX1, PTH, FGF10, NOTCH3, TAGLN, AHR, SEMA3A, TRPC6, CXCL5, ID1,
KRT14, RAD51, HPSE, GSTP1, FBLL1, MMP12, BMI1, IHH, NME2, SCN8A, NOTCH4, AREG, S100A4, MYC, LYVE1, CXCL2, PLAU, CLDN7, SDC2, JAG1, MMP8, KRT19, GLI1, TIMP1, TNFSF11,
RUNX2, GATA4, CXCR4, LCN2, CDK1, CCL2

Set: prostate epithelium cell line
